# pollen aperture formation

Organism: Arabidopsis thaliana
Source: Gene Ontology annotations
Aspect: biological process
Evidence codes: IMP mutant phenotype

The cellular component assembly process of forming pollen apertures, areas where exine is reduced or absent, in the pollen cell wall.

Genes annotated directly (1):
- ATPK7 (Protein kinase superfamily protein): acts upstream of or within, IMP PMID:30150313

Identifier: GO:0062075
Parent terms: is a cellular component assembly involved in morphogenesis; part of pollen wall assembly
